Organism: Homo sapiens
Source: ChEA3 tissue library, retina
Content: genes co-expressed with the factor in samples of this tissue

Co-expressed genes (300):
HAVCR1 PDZK1IP1 HNF1B SHH PAX2 KLRC2 HOXD11 PLEK2 CXCL1 ICAM1 H2AB3 TNF TIMD4 CCL20 RP11-391L3.5 SLC48A1 CLDN1 ZNF587P1 HORMAD1 KLRC3 ITGB3 RP11-429A20.2 MRPL42P6 RP11-182I10.1 SERBP1P4
DRC10 HMGB2P1 AKR1B1 IL17C AC013410.1 EIF3FP1 KLRC4 CD40 PAX8 ADGRG6 IRAK2 RP6-191P20.3 NFU1P2 RBM22P3 RP11-758B24.1 AL356585.1 AL356585.2 TINAGL1 RP13-492C18.2 AC007919.19 TNFSF18 AADACL2 TNFAIP2 CXCL2 SLCO4A1
CH507-9B2.1 COXFA4L3 RP5-1049G16.4 YBX1P8 NCOA3 AIMP1P2 RAPGEF3 PLAU RP11-231N9.1 RP11-686G8.1 HAS3 LRRN4 NDUFA9P1 RAB3D FDX1P1 LAMB3 RP11-164H5.1 OR2A7 TGFA RP11-365D23.4 HELZ2 AC013444.1 TEX13B ME2P1 AC013410.2
RBPMSLP EFNA1 ARHGEF34P EREG NLRP3P1 CCNJP2 CRIP1 RP11-467P22.5 CLIP2 HMSD SLC16A5 IER3 HOXD9 UGT2B7 SFN DUXAP8 RARRES2P6 KLRC4-KLRK1 CTD-2331H12.8 FAM133CP DUXAP9 TSPAN18 RELB DNAJB6 LAT2
WNT7B SECTM1 SERPINA6 COX6CP1 OR2AT2P SFTPA1 RP11-129B9.2 RPL23AP2 GNL3L NPM1P50 AC013467.1 RP11-1029M24.4 BIRC3 SFTPA2 CDC42P1 MYEOV RP13-492C18.1 TCL1B RPS4XP10 RBM17P2 CARS1P2 HIGD1AP6 SUCNR1 ECE1 CPSF1P1
RPS6KA1 RP11-248E9.7 AC002075.3 RP1-308E4.1 C3 RP11-312P21.2 ICOSLG RP11-613E4.5 FGD6 FRMD8 CTA-313A17.2 CATSPERZ OSMR DFFA PRKAG2 OR2AT4 RBMX2P2 ARHGEF5 FERMT1 TYMP GPRC5D RP5-1174J21.2 HOXC9 NEURL3 JAK1
RBM17P1 RP4-620E11.4 NDUFA3P1 RP11-182I10.2 ENTPD2 RP4-597J3.1 RPS5P2 EGFR IL6 RP11-292B8.2 HMGN1P17 RP11-403I13.10 KIRREL1 RP13-644M16.5 GCNT7 BAIAP2L1 COX6B1P3 TINAG ANKRD20A11P PADI2 RP1-168P16.3 RP11-161H23.10 ASLP1 BLACE HOXD8
USP31 CDCP1 RP11-812I20.2 LAMC2 IFITM9P PISD ACTL11P RP11-356I18.1 PSORS1C2 RP11-1029F8.1 CYBA GAPDHP49 AC083855.5 NDUFB10P2 MOB3A ERBB3 GALNS PDHA1P1 RP11-829H16.5 LL22NC03-88E1.17 MTND1P32 ARHGAP8 RP11-87N3.6 CBS RP11-191L9.5
MICAL3 IFNAR2 ADAT1 TP73 RIGI GRB7 ZFP64 RP11-303G3.6 AL589743.1 ZC3H12A LRP5L RP13-39P12.2 CTD-2535L24.2 ABTB2 NUAK2 CDH16 CD37 B4GALNT3 ARHGEF35 APOOP1 CLDN11 AQP7P1 NUGGC ARRB1 RP5-1041C10.3
EBI3 RP11-423E7.1 CASR PRSS22 HIGD1AP16 RPL31P58 MTMR12 AL109923.1 HSPE1P26 TARS1 DENND3 RP11-277P12.6 VWDE ATP6V0E1P1 RP11-709A23.2 ZNFX1 BUD31P2 SHC1 MYBL2 ARHGEF16 RP11-864N7.2 RP11-314N13.10 GAPDHP39 SPMAP2 SPDYE17
RP11-274J7.3 TNIP1 NFAT5 HTR1DP1 AC016549.1 CT45A3 RP5-1173P7.1 RP11-384L8.2 LTB RP11-466H18.1 RP11-22B10.3 RP11-451F14.1 NF1P2 RHOF C1QTNF8 AC003080.4 RNF213 TRANK1 CNTNAP3 RP11-383F6.1 GDF15 RBM17P3 ITCH A4GALT RP11-479F13.1
CDC25B SQOR SLCO2B1 RPL7P57 FDPSP3 RPL36AP33 DOCK4 NFKBIA CTD-2522E6.4 NFS1 SBNO2 TMEM40 AK3P5 SPATC1 RAB19 PM20D1 RPS3P1 BTF3P6 EIF5P2 MFSD1P1 H2AZP6 AC012066.1 METTL27 RP11-3K24.2 LINC00328-2P

Transcription factor: HOXD10 (homeobox D10)
